Organism: Homo sapiens
Source: Enrichr library Rummagene transcription factors
Set type: gene sets mined from supplementary tables of open-access papers
Resource: https://rummagene.com/

Genes (65):
AADAC, ACY3, ALDH3B1, ALPG, ALPI, ALPP, APOD, ARSJ, BAIAP2L1, BHLHE40, BNIP5, CCDC120, CNN2, CPS1, CREB5, CXCL10, CYP3A43, CYP3A5, DBNDD1, DDIT4, DNAH2, EGR1, F5, FSCN1, GABRP,
GALNT5, GP6, GRINA, HS6ST2, IFIT3, KCTD14, KIFC3, KRT15, KRT80, LAMP3, LDLR, LMO4, LMO7, LPGAT1, MEIS2, MYOF, NOS2, NPTX2, PITPNC1, PLA2G3, PLAUR, PLBD2, PLIN3, PLXNA3, PPP1R13L,
PRRX1, QSOX1, RAPGEF3, RHOF, SAMD9L, SFXN3, SIK1, SLC2A1, SOBP, SPTBN2, SRD5A3, TMC7, TNFRSF11B, TP73, UNC5CL

Gene set: PMC3922809-pone.0088367.s001.docx-8-ENSG00000163064 EN1
Study: PMC3922809
